Set: generation of neurons (GO:0048699)
Species: Caenorhabditis elegans
Database: WormEnrichr library GO Biological Process GeneRIF
Set type: genes linked to the term through PubMed papers that mention both

Genes (25):
acr-12, ces-1, cwn-1, dsh-2, egl-4, fat-1, fig-1, flp-11, glb-5, hst-3.1, hst-3.2, kal-1, kcnl-2, kin-1, lim-4, lin-32, lsy-6, nfm-1, nlp-7, odr-1, par-4, pig-1, skn-1, ucp-4, unc-55
